Organism: Mus musculus
Source: Enrichr library MGI Mammalian Phenotype Level 4 2024
Set type: genes associated with a phenotype
Resource: http://www.informatics.jax.org/

Genes (40):
Adipor2, Alkal2, Angptl3, Arrdc3, Asah1, Asap1, Bag3, Bscl2, C1qtnf1, Cebpb, Chrm3, Cidec, Cyth3, Eif4ebp1, Fto, G0s2, Gcgr, Gfra2, Gpam, Lepr, Mapk8, Mbd5, Ncor1, Pde3b, Phf2,
Plvap, Pnrc2, Pparg, Ppargc1b, Prcp, Pgf, Rbl1, Rbm38, Rmi1, Rxfp4, Samd4, Sh3pxd2b, Sik3, Slc2a4, Tlr2

Set: Decreased Gonadal Fat Pad Weight MP:0009283
